# opsins

Organism: Homo sapiens
Source: Harmonizome dataset GeneRIF Biological Term Annotations
Set type: biological term
Association: gene-biological term associations from literature-supported statements describing functions of genes
Measurement: association by literature curation

Genes (7):
CANX, OPN1LW, OPN1MW, OPN1SW, RBP3, RHO, RPGR
